Organism: Nakaseomyces glabratus CBS 138
Source: Gene Ontology annotations
Aspect: biological process
Evidence codes: IEA electronic annotation

Genes annotated directly: acts upstream of or within, IEA (8):
- CAGL0A04807g
- CAGL0J00605g
- CAGL0K10252g
- CAGL0K10494g
- CAGL0L01947g
- CAGL0L09152g
- PUP2 (proteasome core particle subunit alpha 5)
- RAD6 (E2 ubiquitin-conjugating protein RAD6)

Further genes annotated to more specific terms (9):
- CAGL0E04752g
- CAGL0H07315g
- CAGL0F06787g
- CAGL0J02618g
- UBP3 (mRNA-binding ubiquitin-specific protease UBP3)
- CAGL0A00605g
- CAGL0I04576g
- CAGL0D03344g
- CAGL0L06578g

GO term: proteasome-mediated ubiquitin-dependent protein catabolic process
The chemical reactions and pathways resulting in the breakdown of a protein or peptide by hydrolysis of its peptide bonds, initiated by the covalent attachment of ubiquitin, and mediated by the proteasome.
Identifier: GO:0043161
Synonyms: proteasomal pathway; proteasomal ubiquitin-dependent protein breakdown; proteasomal ubiquitin-dependent protein catabolic process; proteasomal ubiquitin-dependent protein catabolism; proteasomal ubiquitin-dependent protein degradation
Parent terms: is a ubiquitin-dependent protein catabolic process; is a proteasomal protein catabolic process
Child terms with annotated genes: anaphase-promoting complex-dependent catabolic process (5); SCF-dependent proteasomal ubiquitin-dependent protein catabolic process (1); ubiquitin-dependent protein catabolic process via the N-end rule pathway (1); cytoplasm protein quality control by the ubiquitin-proteasome system (2)
